Cell type: Effector CD8 T cell, Breast, Breast Cancer
Species: Homo sapiens
Database: CellMarker 2.0
Papers: Single-cell RNA sequencing reveals cell heterogeneity and transcriptome profile of breast cancer lymph node metastasis. Oncogenesis 2021 (PMID 34611125)
Tissue: Breast
Condition: Breast Cancer

Marker genes (5):
- CCR7 (C-C motif chemokine receptor 7): experiment (PMID 34611125)
- CD3D (CD3 delta subunit of T-cell receptor complex): experiment (PMID 34611125)
- CD3G (CD3 gamma subunit of T-cell receptor complex): experiment (PMID 34611125)
- CD8A (CD8 subunit alpha): experiment (PMID 34611125)
- NKG7 (natural killer cell granule protein 7): experiment (PMID 34611125)
